# regulation of protein transport

Organism: Caenorhabditis elegans
Source: Gene Ontology annotations
Aspect: biological process
Evidence codes: ISS sequence or structural similarity

Any process that modulates the frequency, rate or extent of the directed movement of a protein into, out of or within a cell, or between cells, by means of some agent such as a transporter or pore.

Genes annotated directly (1):
- rme-6 (Receptor-mediated endocytosis protein 6): involved in, ISS

Further genes annotated to more specific terms (30):
zmp-2 aex-4 flp-2 F10C2.5 snpn-1 npr-1 dpy-23 aak-2 ath-1 mig-14 dkf-1 emb-9 glo-2 cdk-5 vps-34 unc-104 plc-1 rom-3 F41H10.4 pag-3 W09G3.8 frpr-18 ftt-2 wts-1 ulp-4
pdf-1 rom-4 arf-6 cnt-1 asna-1

Identifier: GO:0051223
Parent terms: is a regulation of transport; is a regulation of establishment of protein localization
Regulates: regulates protein transport
Child terms with annotated genes: regulation of intracellular protein transport (12); regulation of Golgi to plasma membrane protein transport (1); regulation of protein secretion (15); positive regulation of protein transport (20); negative regulation of protein transport (7); regulation of retrograde protein transport, ER to cytosol (1)
